Mesothelioma
Homo sapiens, Comparative Toxicogenomics Database

Identifier: MESH:D008654

Marker or mechanism genes (39):
- APC (APC regulator of Wnt signaling pathway): PMID 17659810
- BAP1 (BRCA1 associated deubiquitinase 1): PMID 21642991, 21874000, 26119930, 26719535
- CAT (catalase): PMID 11283936
- CDH1 (cadherin 1): PMID 15639718
- CDKN1B (cyclin dependent kinase inhibitor 1B): PMID 18301454
- CDKN2A (cyclin dependent kinase inhibitor 2A): PMID 18379362
- DIO2 (iodothyronine deiodinase 2): PMID 11425850
- EGFR (epidermal growth factor receptor): PMID 21787763
- EGR1 (early growth response 1): PMID 15878867
- EID1 (EP300 interacting inhibitor of differentiation 1): PMID 15920167
- ESR1 (estrogen receptor 1): PMID 15639718, 17659810
- FGF1 (fibroblast growth factor 1): PMID 15878867
- FGF2 (fibroblast growth factor 2): PMID 15878867
- FHIT (fragile histidine triad diadenosine triphosphatase): PMID 14569398, 18038314
- GDF10 (growth differentiation factor 10): PMID 18949431
- GPC3 (glypican 3): PMID 10656689
- GSN (gelsolin): PMID 15920167
- GSTM1 (glutathione S-transferase mu 1): PMID 17290392
- ITLN1 (intelectin 1): PMID 15777968
- JMJD6 (jumonji domain containing 6, arginine demethylase and lysine hydroxylase): PMID 30619488
- MSLN (mesothelin): PMID 11751476, 18394747, 20933535
- MTOR (mechanistic target of rapamycin kinase): PMID 21358348
- MUC1 (mucin 1, cell surface associated): PMID 18454162
- NF2 (NF2, moesin-ezrin-radixin like (MERLIN) tumor suppressor): PMID 12136076, 12168054, 12802287, 16166281, 16319530
- NME2 (NME/NM23 nucleoside diphosphate kinase 2): PMID 15920167
- PDGFA (platelet derived growth factor subunit A): PMID 11415934
- PDGFC (platelet derived growth factor C): PMID 15920167
- PGR (progesterone receptor): PMID 15639718
- PPP1R14A (protein phosphatase 1 regulatory inhibitor subunit 14A): PMID 18835652
- RASSF1 (Ras association domain family member 1): PMID 12082623, 15639718
- SLC6A20 (solute carrier family 6 member 20): PMID 17659810
- SOD2 (superoxide dismutase 2): PMID 11283936, 15039138, 17290392, 9533946
- SPP1 (secreted phosphoprotein 1): PMID 16221779, 18550471
- SYK (spleen associated tyrosine kinase): PMID 17659810
- TP53 (tumor protein p53): PMID 12151629
- TXNRD1 (thioredoxin reductase 1): PMID 17316382
- XRCC1 (X-ray repair cross complementing 1): PMID 16564556, 20705543
- XRCC3 (X-ray repair cross complementing 3): PMID 16564556
- ZNF667-AS1 (ZNF667 antisense RNA 1): PMID 29707199

Therapeutic target genes (3):
- IFNG (interferon gamma): PMID 12768194
- MYO18B (myosin XVIIIB): PMID 17294804
- PUF60 (poly(U) binding splicing factor 60): PMID 21435101
